Organism: Danio rerio
Source: Gene Ontology annotations
Aspect: biological process
Evidence codes: IEA electronic annotation; IMP mutant phenotype

Genes annotated directly (1):
- spast (spastin): acts upstream of or within, IMP PMID:16893913 | involved in, IEA

GO term: positive regulation of microtubule depolymerization
Any process that activates or increases the frequency, rate or extent of microtubule depolymerization.
Identifier: GO:0031117
Synonyms: microtubule destabilization; positive regulation of microtubule disassembly; up regulation of microtubule depolymerization; up-regulation of microtubule depolymerization; upregulation of microtubule depolymerization
Parent terms: is a positive regulation of microtubule polymerization or depolymerization; is a regulation of microtubule depolymerization; is a positive regulation of protein depolymerization; is a positive regulation of supramolecular fiber organization
Regulates: positively regulates microtubule depolymerization
